Set: MP:0011940 decreased food intake
Species: Mus musculus
Database: Enrichr library MGI Mammalian Phenotype 2017
Set type: genes associated with a phenotype

Genes (69):
- Slc27a5 (solute carrier family 27 (fatty acid transporter), member 5)
- Wsb2 (WD repeat and SOCS box-containing 2)
- Pde10a (phosphodiesterase 10A)
- Npy1r (neuropeptide Y receptor Y1)
- Htr6 (5-hydroxytryptamine (serotonin) receptor 6)
- Lypd3 (Ly6/Plaur domain containing 3)
- Dll1 (delta like canonical Notch ligand 1)
- Ppargc1a (peroxisome proliferative activated receptor, gamma, coactivator 1 alpha)
- Htr2c (5-hydroxytryptamine (serotonin) receptor 2C)
- Alk (anaplastic lymphoma kinase)
- Hrh1 (histamine receptor H1)
- Kctd15 (potassium channel tetramerisation domain containing 15)
- Rcan2 (regulator of calcineurin 2)
- Maf1 (MAF1 homolog, negative regulator of RNA polymerase III)
- Thra (thyroid hormone receptor alpha)
- Trib2 (tribbles pseudokinase 2)
- Atn1 (atrophin 1)
- Ghsr (growth hormone secretagogue receptor)
- Hcn2 (hyperpolarization-activated, cyclic nucleotide-gated K+ 2)
- Pparg (peroxisome proliferator activated receptor gamma)
- Phospho1 (phosphatase, orphan 1)
- Slc30a7 (solute carrier family 30 (zinc transporter), member 7)
- Negr1 (neuronal growth regulator 1)
- Arid5b (AT-rich interaction domain 5B)
- Prkab1 (protein kinase, AMP-activated, beta 1 non-catalytic subunit)
- Calca (calcitonin/calcitonin-related polypeptide, alpha)
- Fads2 (fatty acid desaturase 2)
- Vipr2 (vasoactive intestinal peptide receptor 2)
- Cxcl14 (C-X-C motif chemokine ligand 14)
- Cisd2 (CDGSH iron sulfur domain 2)
- Npy5r (neuropeptide Y receptor Y5)
- Drd2 (dopamine receptor D2)
- Foxo6 (forkhead box O6)
- Mapk8ip1 (mitogen-activated protein kinase 8 interacting protein 1)
- Lep (leptin)
- Agrp (agouti related neuropeptide)
- Sema3a (sema domain, immunoglobulin domain (Ig), short basic domain, secreted, (semaphorin) 3A)
- Cdkal1 (CDK5 regulatory subunit associated protein 1-like 1)
- Wfs1 (wolframin ER transmembrane glycoprotein)
- Neat1 (nuclear paraspeckle assembly transcript 1 (non-protein coding))
- Ptger1 (prostaglandin E receptor 1 (subtype EP1))
- Cideb (cell death-inducing DNA fragmentation factor, alpha subunit-like effector B)
- Dmbx1 (diencephalon/mesencephalon homeobox 1)
- Ube3c (ubiquitin protein ligase E3C)
- Camkk2 (calcium/calmodulin-dependent protein kinase kinase 2, beta)
- Snap25 (synaptosomal-associated protein 25)
- Pmch (pro-melanin-concentrating hormone)
- Myh1 (myosin, heavy polypeptide 1, skeletal muscle, adult)
- Plin2 (perilipin 2)
- Akr1b10 (aldo-keto reductase family 1, member B10)
- Chrm3 (cholinergic receptor, muscarinic 3, cardiac)
- Prcp (prolylcarboxypeptidase (angiotensinase C))
- Cpt1c (carnitine palmitoyltransferase 1c)
- Slc52a3 (solute carrier protein family 52, member 3)
- Cpe (carboxypeptidase E)
- Ctf1 (cardiotrophin 1)
- Adipoq (adiponectin, C1Q and collagen domain containing)
- Kcnj6 (potassium inwardly-rectifying channel, subfamily J, member 6)
- Npc1 (NPC intracellular cholesterol transporter 1)
- Krt6a (keratin 6A)
- Hnf4g (hepatocyte nuclear factor 4, gamma)
- Gcgr (glucagon receptor)
- Npy6r (neuropeptide Y receptor Y6)
- Rapgef3 (Rap guanine nucleotide exchange factor (GEF) 3)
- Gatm (glycine amidinotransferase (L-arginine:glycine amidinotransferase))
- Mapk8 (mitogen-activated protein kinase 8)
- Ulk4 (unc-51-like kinase 4)
- C1qtnf5 (C1q and tumor necrosis factor related protein 5)
- Slc5a1 (solute carrier family 5 (sodium/glucose cotransporter), member 1)
